Organism: Homo sapiens
Source: Harmonizome dataset HMDB Metabolites of Enzymes
Set type: metabolite
Association: protein-metabolite associations by manual literature curation
Measurement: association by literature curation

Genes (34):
APOA1, APOA4, APOA5, APOB, APOC3, APOE, CD36, CEL, CES1, CETP, CPT1A, CPT1B, CPT2, DGAT1, DGAT2, LIPA, LIPC, LIPE, LIPF, LIPG, LPL, MGLL, MOGAT1, MOGAT2, MOGAT3,
MTTP, P4HB, PLB1, PNLIP, PNLIPRP1, PNLIPRP2, PNPLA3, PNPLA4, SLC27A1

Gene set: TG(20:4(5Z,8Z,11Z,14Z)/22:1(13Z)/20:4(5Z,8Z,11Z,14Z))
Link: http://www.hmdb.ca/metabolites/HMDB54155
